regulation of metabolic process
Arabidopsis thaliana, Gene Ontology annotations

Any process that modulates the frequency, rate or extent of the chemical reactions and pathways within a cell or an organism.

Identifier: GO:0019222
Synonyms: regulation of metabolism
Parent terms: is a regulation of cellular process
Regulates: regulates metabolic process
Child terms with annotated genes: regulation of biosynthetic process (3203); negative regulation of metabolic process (781); positive regulation of metabolic process (880); regulation of catabolic process (174); regulation of photosynthesis (49); regulation of ketone metabolic process (68); regulation of hormone metabolic process (29); regulation of dephosphorylation (1); regulation of phosphorylation (12); regulation of sulfur metabolic process (19); regulation of secondary metabolic process (42); regulation of generation of precursor metabolites and energy (33); regulation of phosphorus metabolic process (12); regulation of macromolecule metabolic process (3244); regulation of small molecule metabolic process (117); regulation of primary metabolic process (2976); regulation of nitric oxide metabolic process (2); regulation of tetrapyrrole metabolic process (36); regulation of reactive oxygen species metabolic process (64)
Aspect: biological process
Further genes annotated only to more specific terms: 3519
Evidence codes: IMP mutant phenotype

Genes annotated directly (3):
- GRF8: involved in, IMP PMID:22104211
- GRF1: involved in, IMP PMID:22104211
- GRF3: involved in, IMP PMID:22104211
